# phosphate ion transmembrane transport

Organism: Mus musculus
Source: Gene Ontology annotations
Aspect: biological process
Evidence codes: IBA biological aspect of ancestor; IDA direct assay; IEA electronic annotation; ISO sequence orthology; ISS sequence or structural similarity

The process in which a phosphate is transported across a membrane.

Genes annotated directly (9):
- Slc17a7 (solute carrier family 17 (sodium-dependent inorganic phosphate cotransporter), member 7): involved in, IDA PMID:29642010
- Slc37a2 (solute carrier family 37 (glycerol-3-phosphate transporter), member 2): involved in, ISS; IBA; IEA; ISO
- Vdr (vitamin D (1,25-dihydroxyvitamin D3) receptor): involved in, IEA; ISO
- Ank (progressive ankylosis): involved in, IEA
- Slc37a1 (solute carrier family 37 (glycerol-3-phosphate transporter), member 1): involved in, ISS; IBA; IEA; ISO
- Slc17a1 (solute carrier family 17 (sodium phosphate), member 1): involved in, IEA
- Xpr1 (xenotropic and polytropic retrovirus receptor 1): involved in, ISS; IEA; ISO
- Slc37a4 (solute carrier family 37 (glucose-6-phosphate transporter), member 4): involved in, ISO
- Slc34a1 (solute carrier family 34 (sodium phosphate), member 1): involved in, ISO

Genes annotated directly: involved in, IBA (4):
Slc25a3, Slc25a10, Slc20a1, Slc20a2

Identifier: GO:0035435
Synonyms: phosphate ion membrane transport
Parent terms: is a phosphate ion transport; is a transmembrane transport
Child terms with annotated genes: phosphate ion export across plasma membrane (1); mitochondrial phosphate ion transmembrane transport (1)
